Phenotype: Late young adult onset
Species: Homo sapiens
Database: Human Phenotype Ontology gene annotations
Description: Onset of disease at an age of greater than or equal to 25 to under 40 years.
Identifier: HP:0025710
Parent terms: is a Young adult onset

Genes with this phenotype in their diseases (46):
- ANXA11 (annexin A11): inclusion body myopathy and brain white matter abnormalities (OMIM:619733, 1/11)
- ATP7B (ATPase copper transporting beta): Wilson disease (OMIM:277900, 1/1)
- ATXN3 (ataxin 3): Machado-Joseph disease (OMIM:109150)
- CACNB4 (calcium voltage-gated channel auxiliary subunit beta 4): epilepsy, idiopathic generalized, susceptibility to, 9 (OMIM:607682, 1/6)
- CAV3 (caveolin 3): long QT syndrome 9 (OMIM:611818, 2/6)
- CFH (complement factor H): basal laminar drusen (OMIM:126700, 1/24)
- CHCHD10 (coiled-coil-helix-coiled-coil-helix domain containing 10): lower motor neuron syndrome with late-adult onset (OMIM:615048, 1/5)
- CHRNA2 (cholinergic receptor nicotinic alpha 2 subunit): autosomal dominant nocturnal frontal lobe epilepsy 4 (OMIM:610353, 1/10)
- CLCN2 (chloride voltage-gated channel 2): leukoencephalopathy with mild cerebellar ataxia and white matter edema (OMIM:615651, 1/6)
- CLN3 (CLN3 lysosomal/endosomal transmembrane protein, battenin): retinitis pigmentosa 101 (OMIM:621548, 2/10)
- CSF1R (colony stimulating factor 1 receptor): leukoencephalopathy, diffuse hereditary, with spheroids 1 (OMIM:221820, 2/3)
- CYP27A1 (cytochrome P450 family 27 subfamily A member 1): cerebrotendinous xanthomatosis (OMIM:213700, 1/1)
- DNM1L (dynamin 1L): optic atrophy 5 (OMIM:610708, 1/4)
- EPCAM (epithelial cell adhesion molecule): Lynch syndrome 8 (OMIM:613244, 1/4)
- GDAP2 (ganglioside induced differentiation associated protein 2): spinocerebellar ataxia, autosomal recessive 27 (OMIM:618369, 2/2)
- GFAP (glial fibrillary acidic protein): Alexander disease (OMIM:203450, 1/1)
- H6PD (hexose-6-phosphate dehydrogenase/glucose 1-dehydrogenase): cortisone reductase deficiency 1 (OMIM:604931, 1/4)
- HSPB1 (heat shock protein family B (small) member 1): Charcot-Marie-Tooth disease axonal type 2F (OMIM:606595, 2/7)
- KCNA5 (potassium voltage-gated channel subfamily A member 5): atrial fibrillation, familial, 7 (OMIM:612240, 1/3)
- KCNJ11 (potassium inwardly rectifying channel subfamily J member 11): maturity-onset diabetes of the young type 13 (OMIM:616329, 1/4)
- LBR (lamin B receptor): Reynolds Syndrome (OMIM:613471, 1/1)
- LRP12 (LDL receptor related protein 12): amyotrophic lateral sclerosis type 28 (OMIM:620452, 2/10)
- MAPT (microtubule associated protein tau): semantic dementia (OMIM:600274, 1/10)
- MFSD8 (major facilitator superfamily domain containing 8): macular dystrophy with central cone involvement (OMIM:616170, 3/6)
- MME (membrane metalloendopeptidase): Charcot-Marie-Tooth disease axonal type 2T (OMIM:617017, 2/10)
- MYH7 (myosin heavy chain 7): myopathy, myosin storage, autosomal recessive (OMIM:255160, 1/3)
- NAGA (alpha-N-acetylgalactosaminidase): alpha-N-acetylgalactosaminidase deficiency type 2 (OMIM:609242, 1/1)
- POLG (DNA polymerase gamma, catalytic subunit): progressive external ophthalmoplegia with mitochondrial DNA deletions, autosomal dominant 1 (OMIM:157640, 1/2)
- POLG2 (DNA polymerase gamma 2, accessory subunit): progressive external ophthalmoplegia with mitochondrial DNA deletions, autosomal dominant 4 (OMIM:610131, 1/1)
- PRKN (parkin RBR E3 ubiquitin protein ligase): autosomal recessive juvenile Parkinson disease 2 (OMIM:600116, 1/3)
- PRNP (prion protein (Kanno blood group)): Spongiform Encephalopathy with Neuropsychiatric Features (OMIM:606688, 1/9)
- PRPH2 (peripherin 2): vitelliform macular dystrophy 3 (OMIM:608161, 1/1)
- PSEN1 (presenilin 1): dilated cardiomyopathy 1U (OMIM:613694, 1/3); semantic dementia (OMIM:600274, 1/10)
- PSEN2 (presenilin 2): dilated cardiomyopathy 1V (OMIM:613697, 1/13)
- PTEN (phosphatase and tensin homolog): glioma susceptibility 2 (OMIM:613028, 1/1)
- RAX2 (retina and anterior neural fold homeobox 2): retinitis pigmentosa 95 (OMIM:620102, 2/6)
- RFC4 (replication factor C subunit 4): Morimoto-Ryu-Malicdan neuromuscular syndrome (OMIM:621010, 1/9)
- SAMD9L (sterile alpha motif domain containing 9 like): spinocerebellar ataxia 49 (OMIM:619806, 1/9)
- SCN3B (sodium voltage-gated channel beta subunit 3): Brugada syndrome 7 (OMIM:613120, 2/3)
- SLC22A12 (solute carrier family 22 member 12): hypouricemia, renal 1 (OMIM:220150, 1/2)
- SYNJ1 (synaptojanin 1): early-onset Parkinson disease 20 (OMIM:615530, 1/2)
- THAP11 (THAP domain containing 11): Spinocerebellar Ataxia 51 (OMIM:620947, 1/5)
- TMEM126B (transmembrane protein 126B): mitochondrial complex I deficiency, nuclear type 29 (OMIM:618250, 1/3)
- VAPB (VAMP associated protein B and C): autosomal dominant adult-onset proximal spinal muscular atrophy (OMIM:182980, 1/8)
- VCP (valosin containing protein): inclusion body myopathy with Paget disease of bone and frontotemporal dementia type 1 (OMIM:167320, 1/4)
- XRCC1 (X-ray repair cross complementing 1): spinocerebellar ataxia, autosomal recessive 26 (OMIM:617633, 1/1)
